ornithine metabolic process
Aspergillus nidulans FGSC A4, Gene Ontology annotations

The chemical reactions and pathways involving ornithine, an amino acid only rarely found in proteins, but which is important in living organisms as an intermediate in the reactions of the urea cycle and in arginine biosynthesis.

Identifier: GO:0006591
Synonyms: ornithine metabolism
Parent terms: is a non-proteinogenic amino acid metabolic process
Child terms with annotated genes: L-ornithine biosynthetic process (2)
Aspect: biological process
Evidence codes: IEA electronic annotation

Genes annotated directly (1):
- argB (ornithine carbamoyltransferase argB): involved in, IEA

Further genes annotated to more specific terms (2):
arg2 ornA
